Set: 15548695-Table3a
Species: Homo sapiens
Database: Harmonizome dataset GeneSigDB Published Gene Signatures
Study: PMID:15548695
Link: http://genesigdb.org/genesigdb/signaturedetail.jsp?signatureId=15548695-Table3a
Set type: PubMedID
Association: gene-PubMedID associations by PubMedID of publication reporting gene signature
Measurement: association by data aggregation

Genes (9):
CDKN1A, CDKN2C, CDKN2D, GFI1B, ID1, ID2, ID3, PAK5, SERTAD1
